protein localization to cytosolic proteasome complex
Mus musculus, Gene Ontology annotations

A process in which a protein is transported to, or maintained in, a location within a cytosolic proteasome complex.

Identifier: GO:1904327
Synonyms: protein localisation in cytosolic proteasome complex; protein localisation to cytosolic proteasome complex; protein localization in cytosolic proteasome complex
Parent terms: is a intracellular protein localization
Aspect: biological process
Evidence codes: IEA electronic annotation; ISO sequence orthology

Genes annotated directly (1):
- Atxn3 (ataxin 3): involved in, IEA; ISO
